# WP_MIR_193A_AND_MVP_IN_COLON_CANCER_METASTASIS

Organism: Mus musculus
Source: MSigDB 2026.2.Mm, WikiPathways

mir 193a and MVP in colon cancer metastasis

Members (6):
Caprin1, Ccnd1, Ccnd2, G3bp1, Mvp, Myc

Exact source: WP3979
